Organism: Saccharomyces cerevisiae S288C
Source: Gene Ontology annotations
Aspect: molecular function
Evidence codes: IBA biological aspect of ancestor; IDA direct assay; IEA electronic annotation; IMP mutant phenotype; IPI physical interaction; NAS non-traceable author statement

Genes annotated directly (42):
- ARC40 (Arc40p): enables, IDA PMID:21070969
- ATG18 (phosphoinositide binding protein ATG18): enables, IDA PMID:21070969
- BUB3 (Bub3p): enables, IDA PMID:21070969; IBA
- CDC4: enables, IDA PMID:21070969
- CDC48 (AAA family ATPase CDC48): enables, IDA PMID:11733065
- CKS1 (cyclin-dependent protein kinase regulatory subunit CKS1): enables, IDA PMID:17198374
- COP1 (coatomer subunit alpha): enables, IDA PMID:21070969
- CUE1 (Cue1p): enables, IDA PMID:23665229; IEA
- CUE2 (Cue2p): enables, IDA PMID:12628920; IDA PMID:12787503; IEA
- CUE3 (Cue3p): enables, IDA PMID:12628920; IEA; IBA
- CUE4 (Cue4p): enables, IEA
- CUE5 (ubiquitin-binding protein CUE5): enables, IDA PMID:12628920; IEA; IBA
- DDI1 (Ddi1p): enables, IDA PMID:11323716
- DEF1 (DNA damage-responsive RNA polymerase-degradation factor DEF1): enables, IDA PMID:23993092; IEA
- DOA1 (Doa1p): enables, IDA PMID:16428438; IMP PMID:16428438; IDA PMID:21070969
- DON1 (Don1p): enables, IEA; IBA
- DUF1 (Duf1p): enables, IDA PMID:21070969; IBA
- EDE1 (Ede1p): enables, IDA PMID:16563434
- ENT1 (epsin): enables, IDA PMID:12529323
- ETP1 (Etp1p): enables, IDA PMID:16564012; IEA
- GGA1 (ubiquitin-binding protein): enables, IDA PMID:15039776; IDA PMID:20150893; IEA; IBA
- GGA2 (phosphatidylinositol 4-phosphate-binding protein): enables, IDA PMID:15039776; IMP PMID:19574226; IEA; IBA
- HSE1 (ESCRT-0 subunit protein HSE1): enables, IDA PMID:12055639; IDA PMID:20150893; IEA
- KOG1 (ubiquitin-binding TORC1 subunit KOG1): enables, IDA PMID:21070969
- MDV1 (Mdv1p): enables, IDA PMID:21070969
- MET30: enables, IDA PMID:21070969
- MVB12 (ubiquitin-binding ESCRT-I subunit protein MVB12): enables, IDA PMID:19380877; IEA
- RAD23 (Rad23p): enables, IDA PMID:11323716; IBA
- RPN13 (proteasome regulatory particle lid subunit RPN13): enables, IDA PMID:18497817
- RSP5 (NEDD4 family E3 ubiquitin-protein ligase): enables, IDA PMID:19252184
- SEC27 (coatomer subunit beta'): enables, IDA PMID:21070969
- SLA1 (cytoskeletal protein-binding protein SLA1): enables, IDA PMID:17244534; IEA
- STP22 (ubiquitin-binding ESCRT-I subunit protein STP22): enables, IDA PMID:19380877; IBA
- SWA2 (auxilin-like protein SWA2): enables, IDA PMID:18948116
- TAF5 (chromatin modification protein): enables, IDA PMID:21070969
- UBC4 (E2 ubiquitin-conjugating protein UBC4): enables, IDA PMID:21357418; IMP PMID:21357418
- UBX5 (DNA protein crosslink repair co-factor UBX5): enables, IDA PMID:38401542; IBA
- UFD1 (polyubiquitin-binding protein UFD1): enables, IDA PMID:16004872
- VPS15 (ubiquitin-binding serine/threonine protein kinase VPS15): enables, IDA PMID:21070969
- VPS27 (ESCRT-0 subunit protein VPS27): enables, IDA PMID:12055639; IDA PMID:20150893; IEA; IBA
- VPS36 (ESCRT-II subunit protein VPS36): enables, IDA PMID:15029239; IDA PMID:19380877; IEA
- VPS9 (guanine nucleotide exchange factor VPS9): enables, IDA PMID:12628920; IEA

Genes annotated directly: enables, IBA (5):
VPS28, UBX3, GLE2, SHP1, UBX2

Complexes and other annotated entities (8):
- CDC48-NPL4-UFD1 AAA ATPase complex: enables, IPI PMID:31249135
- CDC48-NPL4-VMS1 AAA ATPase complex: enables, NAS PMID:21070972
- CUE1-UBC7 ubiquitin-conjugating enzyme complex: enables, IDA PMID:23665230
- ESCRT-0 complex: enables, IDA PMID:20305637
- ESCRT-I complex: enables, IDA PMID:20305637
- ESCRT-II complex: enables, IDA PMID:20305637
- GID E3 ubiquitin ligase complex, GID4 variant: enables, IDA PMID:33905682
- Peptide:N-glycanase-Rad23 complex: enables, IDA PMID:16401726

GO term: ubiquitin binding
Binding to ubiquitin, a protein that when covalently bound to other cellular proteins marks them for proteolytic degradation.
Identifier: GO:0043130
Parent terms: is a ubiquitin-like protein binding
